Organism: Rattus norvegicus
Source: Gene Ontology annotations
Aspect: biological process
Evidence codes: IBA biological aspect of ancestor; IEA electronic annotation; IMP mutant phenotype; ISO sequence orthology; TAS traceable author statement

Genes annotated directly (10):
- Cbx5 (chromobox 5): involved in, ISO
- Cdk1 (cyclin-dependent kinase 1): involved in, IMP PMID:15695611
- Ehmt2 (euchromatic histone lysine methyltransferase 2): involved in, ISO
- Fbxo30 (F-box protein 30): acts upstream of or within, ISO
- H1f4 (H1.4 linker histone, cluster member): involved in, TAS PMID:12211017; IBA; ISO
- Ncapd2 (non-SMC condensin I complex, subunit D2): involved in, IEA
- Ncaph2 (non-SMC condensin II complex, subunit H2): involved in, IEA
- Rock2 (Rho-associated coiled-coil containing protein kinase 2): involved in, TAS PMID:12126956
- Smc5 (structural maintenance of chromosomes 5): acts upstream of or within, ISO
- Top2a (DNA topoisomerase II alpha): acts upstream of or within, ISO

Genes annotated directly: involved in, IBA; ISO (5):
H1f0 H1f1 H1f10 H1f2 Hils1

Genes annotated directly: involved in, IBA (7):
H1f5 H1f6 H1f7 H1f8 H4f3 Kmt5a Kmt5al1

Further genes annotated to more specific terms (19):
Acin1, Akap8, Akap8l, Chmp1a, Dffb, Ern2, Gper1, Kdm4a, Mastl, Ncapd3, Ncapg, Ncapg2, Ncaph, Nusap1, Pam, Phf13, Smc2, Smc4, Ttn

GO term: chromosome condensation
The progressive compaction of dispersed interphase chromatin into threadlike chromosomes prior to mitotic or meiotic nuclear division, or during apoptosis, in eukaryotic cells.
Identifier: GO:0030261
Synonyms: eukaryotic chromosome condensation; nuclear chromosome condensation
Parent terms: is a chromosome organization
Child terms with annotated genes: mitotic chromosome condensation (15); meiotic chromosome condensation (7); apoptotic chromosome condensation (6)
